Organism: Mus musculus
Source: MSigDB 2026.2.Mm, Mammalian Phenotype Ontology

Members (6):
- Atp2b2 (ATPase, Ca++ transporting, plasma membrane 2)
- Emx2 (empty spiracles homeobox 2)
- Igf1 (insulin-like growth factor 1)
- Kcnq1 (potassium voltage-gated channel, subfamily Q, member 1)
- Lmx1a (LIM homeobox transcription factor 1 alpha)
- Marveld2 (MARVEL (membrane-associating) domain containing 2)

Gene list: MP_SYNDROMIC_HEARING_IMPAIRMENT
hearing impairment that is usually associated with malformations of the external ear and other inherited signs and symptoms
Exact source: MP:0006330
